Disease: retinal drusen
Species: Xenopus laevis
Database: Alliance of Genome Resources disease annotations
Description: Colloid or hyaline bodies lying beneath the retinal pigment epithelium. They may occur either secondary to changes in the choroid that affect the pigment epithelium or as an autosomal dominant disorder of the retinal pigment epithelium.
Identifier: DOID:2569
Parent terms: is a degeneration of macula and posterior pole; is a retinal degeneration
Child terms with annotated genes: Doyne honeycomb retinal dystrophy (2); basal laminar drusen (2)
Evidence codes: IEA electronic annotation

Associated genes (2):
- cfh.L (complement factor H L homeolog): implicated via orthology, IEA based on CFH (Hsa)
- cfh.S (complement factor H S homeolog): implicated via orthology, IEA based on CFH (Hsa)

Further genes annotated to more specific terms (2):
- efemp1.L (EGF containing fibulin extracellular matrix protein 1 L homeolog)
- efemp1.S (EGF containing fibulin extracellular matrix protein 1 S homeolog)
